dUMP catabolic process
Macaca mulatta, Gene Ontology annotations

The chemical reactions and pathways resulting in the breakdown of dUMP, deoxyuridine (5'-)monophosphate.

Identifier: GO:0046079
Synonyms: dUMP breakdown; dUMP catabolism; dUMP degradation
Parent terms: is a pyrimidine deoxyribonucleoside monophosphate catabolic process; is a pyrimidine deoxyribonucleotide catabolic process; is a dUMP metabolic process
Aspect: biological process
Evidence codes: IEA electronic annotation

Genes annotated directly: involved in, IEA (7):
- UPB1 (beta-ureidopropionase 1)
- UPP1 (uridine phosphorylase 1)
- UPP2 (uridine phosphorylase 2)
- NT5C (5', 3'-nucleotidase, cytosolic)
- DPYD (dihydropyrimidine dehydrogenase)
- DPYS (dihydropyrimidinase)
- NT5M (5',3'-nucleotidase, mitochondrial)
